Organism: Drosophila melanogaster
Source: FlyBase phenotype annotations (phenotypic class, or the anatomical structure affected)

Genes whose perturbation gives this phenotype (3):
- Lar (Leukocyte-antigen-related-like): Lar<bypass> (ectopic) PMID:16213816; Lar<bypass> (ectopic)
- Sdc (Syndecan): Sdc<48> (ectopic); Sdc<KG06163> (ectopic)
- ttv (tout-velu): ttv<05282> PMID:11301252; ttv<00681b> PMID:11301252

Phenotype: anterior fascicle
